GO term: negative regulation of protein targeting to membrane
Species: Rattus norvegicus
Database: Gene Ontology annotations
Description: Any process that decreases the frequency, rate or extent of the process of directing proteins towards a membrane, usually using signals contained within the protein.
Identifier: GO:0090315
Parent terms: is a negative regulation of cellular process; is a regulation of protein targeting to membrane; is a negative regulation of establishment of protein localization
Regulates: negatively regulates protein targeting to membrane
Aspect: biological process
Evidence codes: IDA direct assay; IEA electronic annotation; IMP mutant phenotype; ISO sequence orthology; ISS sequence or structural similarity

Genes annotated directly (5):
- Gdi1 (GDP dissociation inhibitor 1): involved in, ISS; IEA; ISO
- Kcne1 (potassium voltage-gated channel subfamily E regulatory subunit 1): involved in, IDA PMID:21943416
- Inpp5k (inositol polyphosphate-5-phosphatase K): involved in, IEA; ISO
- Ogt (O-linked N-acetylglucosamine (GlcNAc) transferase): involved in, IMP PMID:21712532
- Dmtn (dematin actin binding protein): involved in, IEA; ISO

Genes annotated directly: involved in, ISO (5):
Usp17l8, Usp17la, Usp17lh, Usp17la2, Itgb1bp1
